RABL6 (Homo sapiens): relations recorded in MSigDB transcription factor motif sets

RABL6 has its expression controlled by AR; ATF2; ATP12A; E2F1; E4F1; FOXD3; FOXF2; FOXJ1; FOXO4; FOXQ1; GATA1; LEF1; NFIL3; VDR; YY1; ZEB1.